Trace amine receptor 3 (TAAR3)
Therapeutic Target Database, literature-reported target

Gene: TAAR3P
Synonyms: hTaar3; TaR-3; TAAR3; Putative trace amine-associated receptor 3; GPR57; G-protein coupled receptor 57
Function: G protein-coupled receptor activity, trace-amine receptor activity, sensory perception of chemical stimulus

Drugs by highest clinical status
Investigative: isoamylamine (agonist)
